NXPH2 (Homo sapiens): relations recorded in curated interaction databases

NXPH2 interacts with ADGRV1 (IntAct/BioGRID) [PMID 26186194, 28514442, 33961781]; B4GALT5 (BioGRID) [PMID 26186194, 33961781]; BMP4 (BioGRID) [PMID 33961781]; CELSR1 (IntAct/BioGRID) [PMID 26186194, 28514442, 33961781]; CELSR2 (IntAct/BioGRID) [PMID 26186194, 28514442, 33961781]; COL2A1 (BioGRID) [PMID 33961781]; CTHRC1 (BioGRID) [PMID 33961781]; EEF1A2 (IntAct/BioGRID) [PMID 26186194, 28514442, 33961781]; FAT1 (IntAct/BioGRID) [PMID 26186194, 28514442, 33961781]; FAT4 (IntAct/BioGRID) [PMID 26186194, 28514442, 33961781]; FRAS1 (BioGRID) [PMID 26186194, 33961781]; FREM2 (IntAct/BioGRID) [PMID 26186194, 28514442, 33961781]; HBA1 (IntAct/BioGRID) [PMID 26186194, 28514442, 33961781]; HBA2 (IntAct/BioGRID) [PMID 26186194, 28514442, 33961781]; HSPA13 (BioGRID) [PMID 33961781]; IGF2R (BioGRID) [PMID 33961781]; ITIH2 (BioGRID) [PMID 26186194, 33961781]; KLK3 (BioGRID) [PMID 33961781]; LRP5 (IntAct/BioGRID) [PMID 28514442, 33961781]; MADD (IntAct/BioGRID) [PMID 26186194, 28514442, 33961781]; NEDD8 (BioGRID) [PMID 33665565]; NRP2 (IntAct/BioGRID) [PMID 26186194, 28514442, 33961781]; NRXN1 (HPRD) [PMID 8699246]; PCDH1 (BioGRID) [PMID 33961781]; PCDH7 (IntAct/BioGRID) [PMID 26186194, 28514442, 33961781].
NXPH2 interacts with PCDH9 (BioGRID) [PMID 26186194]; RHOT2 (BioGRID) [PMID 33961781]; SEZ6L2 (BioGRID) [PMID 33961781]; STAT3 (BioGRID) [PMID 26186194]; TAF7 (IntAct/BioGRID) [PMID 26186194, 28514442]; UBR1 (IntAct/BioGRID) [PMID 26186194, 28514442, 33961781]; UBR2 (IntAct/BioGRID) [PMID 26186194, 28514442]; VGF (BioGRID) [PMID 33961781].